Arthritis, Gouty
Homo sapiens, Harmonizome dataset CTD Gene-Disease Associations

Link: http://ctdbase.org/detail.go?type=disease&acc=MESH:D015210
Set type: disease
Association: gene-disease associations by manual literature curation
Measurement: association by literature curation

Genes (15):
- POMC (proopiomelanocortin)
- SLC22A12 (solute carrier family 22 member 12)
- SLC22A6 (solute carrier family 22 member 6)
- SLC22A8 (solute carrier family 22 member 8)
- TNF (tumor necrosis factor)
- IL1B (interleukin 1 beta)
- SLC22A1 (solute carrier family 22 member 1)
- SLC22A11 (solute carrier family 22 member 11)
- SLC2A9 (solute carrier family 2 member 9)
- CAT (catalase)
- ABCC2 (ATP binding cassette subfamily C member 2)
- IL1A (interleukin 1 alpha)
- MPO (myeloperoxidase)
- CYP3A4 (cytochrome P450 family 3 subfamily A member 4)
- CCL2 (C-C motif chemokine ligand 2)
